microRNA set: positive regulation of tolerance induction
Species: Homo sapiens
Database: miEAA, miRPathDB GO Biological process mature

microRNAs (2):
hsa-miR-152-3p, hsa-miR-34b-5p
